GO term: transposase activity
Species: Rattus norvegicus
Database: Gene Ontology annotations
Description: Catalysis of the transposition of transposable elements or transposons. Transposases are involved in recombination required for transposition and are site-specific for the transposon/transposable element.
Identifier: GO:0004803
Parent terms: is a catalytic activity, acting on DNA
Aspect: molecular function
Evidence codes: IBA biological aspect of ancestor; IEA electronic annotation; ISO sequence orthology

Genes annotated directly (1):
- Pgbd5 (piggyBac transposable element derived 5): enables, IEA; IBA; ISO
